Organism: Homo sapiens
Source: TransmiR v3, ChIP-seq

Level 1: binding at a predicted promoter (18):
hsa-mir-10401 hsa-mir-12136 hsa-mir-1234 hsa-mir-3165 hsa-mir-3648-1 hsa-mir-3675 hsa-mir-4521 hsa-mir-4530 hsa-mir-4638 hsa-mir-6512 hsa-mir-6515 hsa-mir-6724-1 hsa-mir-6724-3 hsa-mir-6779 hsa-mir-6783 hsa-mir-6849 hsa-mir-760 hsa-mir-939

Level 2: binding at a promoter supported by high-throughput data (3):
hsa-mir-4485, hsa-mir-4658, hsa-mir-6766

Transcription factor: POLR3C (RNA polymerase III subunit C)
